establishment of protein localization to endoplasmic reticulum
Homo sapiens, Harmonizome dataset GO Biological Process Annotations

The directed movement of a protein to a specific location in the endoplasmic reticulum. (Gene Ontology, GO_0072599)

Link: http://amigo.geneontology.org/amigo/term/GO:0072599
Set type: biological process
Association: gene-biological process associations from curated gene annotations
Measurement: association by literature curation

Genes (112):
RPL29, RPL34, RPS24, RPL19, RPS21, RPL26L1, RPS3A, SRP19, RPS27, RPS9, RPL38, RPLP2, RPS27A, SEC11A, RPL9, RPS10, CHMP4A, RPL8, RPL3, RPS13, RPL21, RPL35A, RPS3, RPL15, RPS7,
SPCS3, SEC63, RPS6, RPL39, RPL18, RPL37, RPL41, RPL30, RPSA, RPS4Y1, SSR2, RYR2, RPLP1, RPS8, RPL27, RPS17, RPL35, RPS18, RPL7A, RPS4X, RAB10, RPS20, RPL22, RPS14, RPL27A,
RPL26, RPS11, RPL7, RPL4, RPLP0, SRP9, SRPRA, SRPRB, RPS23, RPL10, MACF1, RPL10A, RAB3GAP2, RPL6, RPL24, RPN1, SSR4, SSR1, RPS5, DDOST, RPS19, RPS29, SEC61G, RPS16, RPS2,
RPL18A, SRP68, RPL37A, SPCS2, SEC61B, RPL23, SSR3, RPL13, TRAM1, RPL31, RAB3GAP1, RPL12, RPL3L, RPL36, SRP54, RPS25, RPS12, RPS15A, SRP72, RPS28, SEC11C, SPCS1, RPL11, RPL28, RPL36A,
CHMP4B, SRP14, RPN2, RPL13A, UBA52, SEC62, RPL5, RPL32, SEC61A1, RPL23A, RPS15, RPL14
